calmodulin-activated 3',5'-cyclic-GMP phosphodiesterase activity
Drosophila melanogaster, Gene Ontology annotations

Catalysis of the reactions: nucleoside 3',5'-cyclic GMP + H2O = GMP + H+; this activity is activated by binding to calcium-bound calmodulin.

Identifier: GO:0048101
Synonyms: calcium- and calmodulin-regulated cGMP-specific phosphodiesterase activity; calcium- and calmodulin-regulated cyclic-GMP phosphodiesterase activity; calcium/calmodulin-regulated cGMP-specific phosphodiesterase activity
Parent terms: is a 3',5'-cyclic-GMP phosphodiesterase activity
Aspect: molecular function
Evidence codes: IDA direct assay

Genes annotated directly (1):
- Pde1c (Phosphodiesterase 1c): enables, IDA PMID:15673286
